Autoinflammation with Infantile Enterocolitis
Homo sapiens, Rat Genome Database disease ontology annotations

Autoinflammation with infantile enterocolitis is an autosomal dominant disorder characterized by onset of recurrent flares of autoinflammation in early infancy.

Identifier: DOID:9008410
Synonyms: AIFEC; PERIODIC FEVER-INFANTILE ENTEROCOLITIS-AUTOINFLAMMATORY SYNDROME; SYNDROME OF ENTERCOLITIS AND AUTOINFLMMATION CAUSED BY MUTATION OF NLRC4 (SCAN4); Syndrome Of Enterocolitis And Autoinflammation
Parent terms: is a Enterocolitis; is a Hereditary Autoinflammatory Diseases
Evidence codes: IAGP association of genotype and phenotype

Genes annotated directly (1):
- NLRC4 (NLR family CARD domain containing 4): IAGP from OMIM; IAGP from ClinVar PMID:24033266; IAGP from ClinVar PMID:25217959; 4 more
